Organism: Rattus norvegicus
Source: TISSUES (Jensen lab), experiments channel; confidence from 1 to 5 (part 2 of 4)
Aspect: BrendaTissueOBO

Genes annotated directly: confidence 2, BodyMap | confidence 1, MIT, continued:
Ddx17, Ddx24, Ddx3x, Ddx42, Ddx47, Ddx50, Defb14, Dennd1b, Dennd4c, Dennd5a, Denr, Derl1, Desi2, Dgat1, Dgka, Dgkd, Dgkh, Dhx15, Dhx36, Dhx40, Diaph3, Dis3, Dld, Dlst, Dmac2l,
Dnaaf19, Dnaaf9, Dnah3, Dnah6, Dnah8, Dnai3, Dnai4, Dnajc10, Dnajc11, Dnajc25, Dnajc27, Dnajc28, Dnajc3, Dnajc8, Dnajc9, Dnal1, Dner, Dnhd1, Dnm1l, Dock3, Donson, Dorip1, Dph3, Dpm1, Dpp8,
Drc10, Drc3, Drg1, Dst, Dstn, Dtd1, Dtnbp1, Dtx3, Dusp10, Dvl1, Dydc1, Dydc2, Dync1h1, Dync2h1, Dyrk1a, Eapp, Ebag9, Echdc1, Ecpas, Ect2, Edem2, Eef1akmt2, Efcab5, Efcab7, Efcab8,
Efhb, Efr3a, Ehbp1, Eif1a, Eif2b5, Eif3a, Eif3el1, Eif3i, Eif3j, Eif5a2, Eif6, Elavl1, Eloa, Elovl5, Elp3, Elp5, Emc2, Emc3, Emc6, Emc7, Eml1, Eno4, Ensa, Entpd4, Ep400,
Epb41l2, Epcip, Eprs1, Eps15, Eqtn, Erich6, Erich6b, Erlin1, Erlin2, Ero1b, Erp44, Esco1, Esyt2, Etf1, Etfa, Etv3l, Exoc1, Exoc6, Exosc1, Exosc10, F1LR97_RAT, F1LT20_RAT, F1LWS2_RAT, F1LXA2_RAT, F1M063_RAT,
F1M102_RAT, F1M153_RAT, F1M1E7_RAT, F1M1V3_RAT, F1M6I2_RAT, F1M711_RAT, Fads1, Fam133b, Fam135a, Fam135b, Fam13b, Fam149b1, Fam161b, Fam167a, Fam174a, Fam177a1, Fam184a, Fam193a, Fam217a, Fam221a, Fam228b, Fam47a, Fam76a, Fam81b, Fam8a1,
Fam91a1, Far1, Fbf1, Fbh1, Fbxl13, Fbxl5, Fbxo21, Fbxo28, Fbxo3, Fbxo33, Fbxo34, Fbxo38, Fbxo43, Fbxo46, Fbxw10, Fbxw9, Fcf1, Fdx1, Fem1c, Fer, Fer1l5, Fgfr1op2, Fip1l1, Fkbp3, Fndc3a,
Fnip1, Fnta, Foxk2, Fsip1, Fsip2, Ftsj3, Fubp1, Fxr2, Fyco1, G2e3, G3bp2, Galc, Galnt10, Galnt3, Gapvd1, Garin5b, Gart, Gatad1, Gatad2a, Gatd3a, Gatm, Gcc2, Gclm, Gcn1, Gemin5,
Get1, Ggact, Ggct, Gigyf2, Ginm1, Gins4, Glb1l, Glb1l3, Gle1, Glmn, Glo1, Glt8d1, Gmfb, Gna13, Gnb1, Gng5, Golga2l1, Golga4, Golga5, Golgb1, Golph3, Gpalpp1, Gpbp1, Gpn1, Gpr160,
Gramd2b, Grpel1, Gsta4, Gsto1, Gstt1, Gtf2b, Gtf2e2, Gtf2f2, Gtf2h1, Gtf2h2, Gtf2h5, Gtf2i, Gtf3c1, Guk1, Hao2, Hat1, Hbp1, Hbs1l, Hdac2, Hdac3, Hddc3, Hdgfl3, Hdip1, Heatr9, Hectd1,
Herc2, Hgh1, Hibadh, Hm13, Hmg20a, Hmgcs1, Hmgn3, Hnrnpdl, Hnrnph1, Hnrnpll, Hnrnpm, Hormad1, Hp, Hpf1, Hsd11b1, Hsd3b3, Hsf2, Hspa4, Hspa9, Hspd1, Hyal5, Hyal6, Hycc1, Hydin, Hyls1,
Ica1l, Icmt, Id4, Idh1, Idh3b, Ifi27, Ifnar1, Ift140, Ift20, Ift52, Ift54, Ift56, Ift80, Ift81, Ift88, Iftap, Immp1l, Imp4, Impa1, Inpp5a, Insig1, Ints11, Ints12, Ints13, Ints4,
Ints6, Ints9, Ip6k2, Iqcb1, Iqcf6, Iqch, Irak1bp1, Irf3, Isca2, Isoc2a, Ist1, Itfg1, Itgb3bp, Itpka, Itpripl1, Ivns1abp, Iws1, Jam3, Jchain, Jhy, Jmjd6, Josd1, Jrk, Kansl1l, Kash5,
Katnal2, Kcnu1, Kctd7, Kdm1a, Kdm2b, Kdm3a, Kdm4e, Kiaa0319l, Kiaa0586, Kiaa1210, Kiaa1328, Kif20a, Kif20b, Kif22, Kif2a, Kif5b, Kif9, Kiz, Klf17, Klhdc10, Klhdc2, Klhl11, Klhl12, Klhl24, Klhl7,
Kpna3, Kpna4, Krabd3, Krcc1, Krit1, Kxd1, Lamp2, Lap3, Lars1, Lcorl, Lef1, Lekr1, Lemd1, Leng8, Lin52, Lin7a, Lin7c, Lmnb2, Lnpk, LOC100910977, LOC100911110, LOC100911841, LOC102547287, LOC102547626, LOC102555217,
LOC103691261, LOC289035, LOC362863, LOC685488, Lpxn, Lrch1, Lrguk, Lrif1, Lrp2bp, Lrpprc, Lrrc10b, Lrrc28, Lrrc29, Lrrc34, Lrrc37a, Lrrc47, Lrrc49, Lrrc52, Lrrc57, Lrrc58, Lrrc59, Lrrc69, Lrrc71, Lrrc72, Lrrc9,
Lrrcc1, Lrrd1, Lrriq4, Lsm3, Lsp1, Ltap1, Ltn1, Luc7l2, Lyrm1, Lyrm2, Lyzl6, M0R4P6_RAT, M0R4V2_RAT, M0R6S6_RAT, M0R6W5_RAT, M0R6Y4_RAT, M0R7Y6_RAT, M0R993_RAT, M0R9B4_RAT, M0RAB0_RAT, M0RBE7_RAT, M0RBH3_RAT, M0RDP8_RAT, Macf1, Macrod1,
Magea13, Mageb6b1, Magi2, Magoh, Maip1, Mak, Man1a2, Man1b1, Man2c1, Manbal, Map4k3, Mapk15, Mapk1ip1, Mapk8, Mapkap1, Mapre1, Marchf5, Marchf6, Marcksl1, Mars1, Mat2a, Matcap2, Matr3, Mbd4, Mbnl3,
Mbtd1, Mcfd2, Mdh1, Mdh1b, Mdm4, Me1, Med13, Med19, Med21, Med26, Med27, Med7, Med8, Meioc, Memo1, Mesd, Mex3c, Mff, Mfn2, Mga, Mgat2, Mgat4d, Mia2, Micu1, Mier3,
Mindy3, Mipep, Mki67, Mmadhc, Mmel1, Mob3a, Mok, Morc2, Morc2b, Morf4l2, Morn1, Mov10l1, Mpc1, Mphosph9, Mpzl1, Mrc1, Mroh1, Mrpl10, Mrpl12, Mrpl13, Mrpl15, Mrpl18, Mrpl23, Mrpl27, Mrpl32,
Mrpl33, Mrpl39, Mrpl44, Mrpl52, Mrps11, Mrps15, Mrps16, Mrps22, Mrps23, Mrps25, Mrps33, Mrps9, Msi2, Mta2, Mtbp, Mtdh, Mterf1, Mthfs, Mtm1, Mtmr1, Mtmr2, Mtmr3, Mtmr4, Mtmr6, Mtmr7,
Mtor, Mtpn, Mtres1, Mtrex, Mus81, Mxi1, Mybl1, Mycbp, Myef2, Myg1, Myo10, Myo7a, Myo9a, Naa11, Naa20, Naa25, Naa38, Naalad2, Nabp1, Naxd, Naxe, Nbas, Nbeal1, Nbn, Ncaph2,
Ncbp1, Nck1, Nckap1, Nckipsd, Ncoa2, Ncstn, Ndc80, Ndel1, Ndfip2, Ndufaf5, Ndufb3, Ndufc1, Ndufc2, Ndufs1, Ndufs3, Ndufs4, Ndufs5, Nek11, Nek4, Neurl4, Nf1, Nfe2l2, Nfrkb, Ngdn, Ngly1,
Ngrn, Nifk, Nipsnap3a, Nit1, Nktr, Nlrp14, Nme1, Nme6, Nme9, Nnt, Nol7, Nop16, Nop58, Nr2c2, Nr6a1, Nras, Nrbp1, Nrg3, Nrip3, Nsd2, Nsmaf, Nsmce2, Nsun7, Nt5c2, Nub1,
Nudcd1, Nudt21, Nuf2, Numb, Nup133, Nup155, Nup58, Nup93, Nup98, Nxf2, Nxf3, Oard1, Odad2, Odad3, Odad4, Odf2l, Oga, Opa1, Orc2, Orc3, Orc4, Orc5, Ormdl2, Ormdl3, Os9,
Osbp, Osbpl8, Otud6b, P4hb, Pabir3, Pacrgl, Pacsin2, Pah, Pan3, Pank2, Paox, Papola, Paqr8, Parp1, Parp6, Pask, Paxbp1, Pbk, Pcf11, Pcgf6, Pcm1, Pcnx1, Pctp, Pcyt1a, Pcyt2,
Pdcd10, Pdcd2, Pdcd6, Pde10a, Pde3b, Pde4dip, Pde7b, Pde8a, Pdia4, Pdia5, Pdk3, Pdp1, Pdzd8, Pdzd9, Pet100, Pex11b, Pex3, Pex5l, Pfdn4, Pfkp, Pfn4, Pgam1, Pgm2l1, Pgrmc1, Pgrmc2,
Pgs1, Phactr1, Phb1-ps1, Phb2, Phf14, Phf8l, Phlpp1, Phtf1, Pi4k2b, Pick1, Pigf, Pigk, Pih1d2, Pik3c2a, Pik3r3, Pithd1, Piwil2, Pja1, Pkn2, Pknox1, Pla2g10, Plbd1, Plcd4, Plec, Plk2,
Plk4, Plpp1, Plrg1, Plscr1l1, Pno1, Pnp, Pnpla7, Pnpla8, Pnrc1, Pnrc2, Poc1b, Pold3, Poldip3, Polg, Poln, Polr1h, Polr2b, Polr2c, Polr2g, Polr3d, Polr3h, Polr3k, Pop4, Poted, Potefam1l1,
Pp2d1, Ppef1, Ppil2, Ppil6, Ppp1ca, Ppp1cb, Ppp1r12a, Ppp1r42, Ppp1r7, Ppp2r1b, Ppp2r2a, Ppp2r5d, Ppp4r3a, Ppp4r3b, Ppp6c, Ppp6r1, Ppp6r2, Ppt1, Prcp, Prdx1, Prdx3, Prim2, Prkag2, Prkar1b, Prmt5,
Prnd, Prnp, Prok2, Prorp, Prp2l1, Prpf40a, Prpf8, Prpsap2, Prss21, Prss39, Prss47, Prss51, Prss52, Psd3, Psma1, Psma2, Psma3, Psma4, Psma5, Psma8, Psmb2, Psmb6, Psmd1, Psmd11, Psmd12,
Psmd13, Psmg2, Pspc1, Ptbp2, Ptchd3, Pten, Ptk2, Ptma, Ptn, Ptp4a1, Ptpn1, Ptpn18, Ptpn20, Ptpn9, Pudp, Pum1, Pxylp1, Qrsl1, Rab11a, Rab11fip2, Rab18, Rab1a, Rab1b, Rab2b, Rab3gap1,
Rab6a, Rab8a, Rabep2, Rabl2, Rabl3, Racgap1, Rad17, Rad18, Rad23b, Raf1, Rala, Ralgapa1, Ralgapb, Ralgdsl4, Ralgdsl7, Ranbp17, Ranbp2, Rap1b, Rasa1, Rassf1, Rbbp4, Rbbp6, Rbbp7, Rbm26, Rbm27,
Rbm28, Rbm3, Rbm31y, Rbm46, Rbm5, Rbm7, Rbms1, Rbp1, Rc3h2, Rcc2, rCG_33321, rCG_56857, rCG_63270, Rcn1, Rcn2, Rdh10, Reep1, Rer1, Resf1, Rev1, Rev3l, Rex1bd, Rexo2, Rexo5, Rfc1,
Rfk, RGD1311745, RGD1560775, Rgsl1, Rhcg, Rhno1, Rida, Riok1, Rmdn2, Rmi1, Rmnd1, Rn50_14_0846.1, Rn5s, Rnf121, Rnf138l1, Rnf14, Rnf141, Rnf146, Rnf2, Rnf24, Rnf34, Rnf40, Rnf41, Rnf6, Rnf7,
Rnft1, Rnh1, Rnps1, Rpain, Rpf1, Rpf2, Rpgrip1l, Rpl31l4, Rpl7, Rpl7l1, Rpl8-ps7, Rps18l1, Rps21-2, Rsbn1, Rsrc2, Rsrp1, Rtf2, Rtn3, Rufy3, Ruvbl1, Rwdd2a, Ryk, Sae1, Samd15, Samd8,
Samt1, Samt3, Sap30, Sarnp, Satl1, Saxo6, Sbds, Sbf1, Sbf2, Sbno1, Sbno2, Scfd1, Sclt1, Scyl2, Sdad1, Sdha, Sdhaf2, Sdhc, Sdhd, Sec11a, Sec11c, Sec22a, Sec23a, Sec23ip, Sec24c,
Sec61a2, Sec62, Sel1l2, Selenok, Selenot, Senp2, Senp3, Sepsecs, Septin14, Septin9, Serac1, Serinc1, Serp1, Serp2, Serpinb6a, Sesn3, Setd2, Setx, Sf3a3, Sf3b1, Sf3b6, Sfmbt1, Sgms2, Sgsm2, Sh3gl1,
Shoc2, Sidt2, Simc1, Sin3a, Siral1, Siral2, Sirt3, Skap2, Skic3, Skic8, Slbp, Slc13a5, Slc16a1, Slc17a2, Slc19a2, Slc1a4, Slc25a2, Slc25a20, Slc25a28, Slc25a30, Slc25a31, Slc25a38, Slc25a4, Slc25a5, Slc27a1,
Slc29a1, Slc30a1, Slc30a4, Slc30a9, Slc33a1, Slc35a5, Slc35b1, Slc36a3, Slc38a9, Slc39a10, Slc41a2, Slc6a6, Slc7a6, Slc9b1, Slc9c1, Slco6b1, Slco6c1, Slco6d1-2, Slmap, Slu7, Slx4, Smarca5, Smc1b, Smc3, Smc5,
Smchd1, Smco2, Smg5, Smg7, Smim12, Smim26, Smim8, Smokxl2, Smpd2, Smpd4, Smpx, Smu1, Smyd2, Snap23, Snap29, Snapc2, Snapin, Snrnp48, Snrpa1, Snrpb2, Snrpd1, Snrpe, Snrpg, Snx1, Snx13,
Snx14, Snx25, Snx5, Socs5, Son, Sort1, Sox6, Spaca6, Spag17, Spag5, Spag6l, Spag9, Spata16, Spata17, Spata25, Spata31c2l1, Spata31d1b, Spata31d1c, Spata31e1l1, Spcs3, Spdl1, Spdya, Speer4c1l, Spef1, Spink8,
Spmap1, Spmip2, Spmip3, Spmip7, Spop, Sprtn, Spryd7, Sptan1, Sptbn1, Sqle, Sra1, Srgn, Srp54a, Srsf1, Srsf10, Srsf11, Srsf2, Srsf3, Srsf6, Srsf7, Ss18, Ssbp3, Ssh2, Ssr3, Ssu72,
Ssx2, St13, Stag1, Stam2, Star, Stard9, Stim1, Stk16, Stk35, Stk36, Stk4, Stkld1, Stpg2, Strap, Strbp, Stxbp5l, Styx, Styxl1, Suclg2, Suco, Suds3, Sugt1, Sumo4, Sun1, Sun3,
Supt16h, Supt6h, Syce3, Sycp1, Synj2, Taf1d, Taf5l1, Taf6, Taf7l, Tank, Taok1, Tardbp, Tasor, Tasor2, Tbc1d1, Tbc1d15, Tbc1d22al, Tbc1d23, Tbc1d5, Tbccd1, Tbl2, Tcea1, Tceal9, Tcf20, Tdp2,
Tdrd12, Tdrd3, Tdrd5, Tesl, Tex13c, Tex14, Tex2, Tex21, Tex26, Tex264, Tex30, Tex47, Tex55, Tex56p, Tgap1l10, Tgap1l11, Tgap1l5, Them6, Thnsl1, Thoc1, Thoc3, Thrap3, Thyn1, Tial1, Timm13,
Timm17a, Timm23, Timm29, Timm9, Tinf2, Tiparp, Tiprl, Tktl2, Tlcd4, Tm9sf2, Tm9sf3, Tm9sf4, Tma7, Tmc7, Tmco1, Tmco5b, Tmco6, Tmed2, Tmed7, Tmeff1, Tmem126b, Tmem128, Tmem131, Tmem135, Tmem161b,
Tmem165, Tmem167b, Tmem176b, Tmem183a, Tmem184c, Tmem209, Tmem230, Tmem239, Tmem243, Tmem258b, Tmem38b, Tmem50b, Tmem59, Tmem60, Tmem64, Tmem81, Tmem95, Tmod3, Tmprss12, Tmx2, Tmx4, Tnks, Tnnc1, Tnpo1, Tnpo2,
Tnpo3, Togaram1, Tollip, Tomm20, Tomm70, Top3b, Topors, Toporsl, Tor2a, Tp53inp2, Tpd52l2, Tpp2, Tpr, Tpx2, Tra2b, Trank1, Trap1, Trappc1, Trappc11, Trerf1, Trim11, Trim14, Trim23, Trim24, Trim33,
Trim35, Trim42, Trim59, Trim66, Triml1, Trip4, Trir, Tsg101, Tsga13, Tsnaxip1, Tspan3, Tspyl1, Tsr1, Tssk4, Tstd3, Tsx, Ttc21a, Ttc21b, Ttc27, Ttc3, Ttc39c, Ttc6, Ttk, Ttll3, Ttll4,
Ttll6, Ttll7, Ttll9, Ttyh1, Tubgcp2, Tut1, Twf1, Txn1, Txndc9, Txnl1, Tyw1, U2surp, Uaca, Uba6, Ubac1, Ubap1, Ube2k, Ube2q1, Ube2q2, Ube2t, Ube2u, Ube2v1, Ube3a, Ube3b, Ube3c,
Ubr7, Ubtd2, Ubxn4, Ubxn8, Ufc1, Ufd1, Ufl1, Ufsp2, Ugp2, Uimc1, Ulk2, Ulk4, Umps, Unc50, Upf1, Upf2, Uqcr10, Uqcrc2, Uqcrq, Urb1, Use1, Usp11, Usp14, Usp16, Usp20,
Usp25, Usp32, Usp35, Usp37, Usp39, Usp42, Usp47, Usp5, Usp8, Usp9x, Utp18, Vamp3, Vcl, Vcpip1, Vezt, Vipas39, Vldlr, Vma22, Vps13a, Vps16, Vps29, Vps35, Vps8, Vti1a, Vwa3a,
Wac, Wasfl, Wdfy1, Wdr11, Wdr12, Wdr19, Wdr26, Wdr27, Wdr33, Wdr41, Wdr45b, Wdr47, Wdr53, Wdr64, Wdr7, Wdr74, Wdr83os, Wdr88, Wdr93, Wdr97, Wee1, Wfdc6a, Wipi2, Wnk1, Wsb2,
Wtap, Wwox, Wwp1, Wwp2, Xirp1, Xpo1, Xpo4, Xpot, Xpr1, Yipf1, Yipf2, Yipf4, Yju2b, Yod1, Ypel5, Ythdc1, Ywhab, Zbtb18, Zbtb32, Zbtb35, Zbtb44, Zbtb6, Zbtb8os, Zc2hc1b, Zc2hc1c,
Zc3h10, Zcchc2, Zcchc7, Zcrb1, Zdhhc20, Zer1, Zfand5, Zfand6, Zfp105, Zfp110, Zfp207, Zfp330, Zfp385d, Zfp386, Zfp41, Zfp496, Zfp617, Zfp637, Zfp638, Zfp644, Zfp653, Zfp868, Zfp869, Zfp955a, Zfr,
Zfyve1, Zfyve19, Zhx3, Zmym2, Zmym4, Zmym5, Zng1a, Zp3r, Zranb1, Zranb2, Zswim7

Genes annotated directly: confidence 0, MIT (1510):
Atp2c2 Itga7 F1LXQ0_RAT Kcnb1 Prickle3 Ftcd Mybphl Ints1 Adm Tbc1d16 Rgcc Trarg1 Fgf14 F7ETL6_RAT Glis3 Hid1 Or14j15 Itgax Adgrf3 Ndufv3-ps1 D4AAY6_RAT Sh3bp1 Hsd11b2 Dlg3 Zscan25
Itga2b Zfp296 D4A4G9_RAT Slc5a7 Fam89a Pcdh8 Fes Gngt2 Dusp8 Siah3 Npw Stfa3 Susd2 Rps27l3 D3ZJ16_RAT En2 Smim22 LOC100910336 Heyl Pcdh15 Sez6l2 Plvap Scnn1a D4AE42_RAT Uox
Ak4 Fgfrl1 Stmn2 Tmem154 Pimreg Rhoxf10 Glis1 LOC100911361 Pcdhb20 Rgs16 Sall2 Znf750 Hap1 Aspg Slc9a5 Hcst D3ZU04_RAT C5h8orf34 F1LZC5_RAT Ccer2 Apoc1 Nalf2 Scnn1b RT1-CE15 D4A6W6_RAT
Klrg2 Oprl1 F1LVA4_RAT Jak3 Hpdl Fjx1 Gata2 Oosp1 Pcolce2 Hhex Rnf122 Il24 Notch4 D3ZBZ0_RAT Bin1 Sall4 Iglc1 Sirpa Cdh24 D4A3P7_RAT Slc22a6 F1LTG5_RAT Rnf183 Lrfn5 Srpx2
Rps6kl1 Tlr9 Ighm Sh3pxd2b Pcyox1l Prr23a Frmd7 Rtn2 Magee1 Prss56 Tmem114 Kctd15 Neil2 Evpl Tfap2a Ccl7 Erg Cyp2d1 Or14j3d Gipc2 Mob3b Nfkbid Spred2 Abhd1 Mnx1
Tlr12 Ush1g Sh3bp2 Il27ra D3Z8J0_RAT Tmem121b Nlgn2 Tns4 Ifit2 Unc5cl Mfrp Bmp10 Bicra Gxylt2 Tff3 Mdfi Hhipl1 Bmf Ngfr Cdh6 Fosl1 Rn50_X_0711.1 Ppp1r1b Defb52 P2rx1
Kcng3 Map3k7cl Efna2 Mybl2 Zscan10 Nfatc1 Pcsk6 Sapcd2 Mroh6 Ftl1l2 Ptprt Rap1gap2 D4A4D8_RAT Mboat4 Supt20hl1 Ablim2 Insyn2b Zbp1 Popdc3 Pdgfb Ankrd13d Nxph3 Doc2a Dchs1 D3ZRI8_RAT
Degs2 Fmnl1 Gabrr2 Rcvrn Vwa5al1 Bpifb2 Trim67 Rcor2l1 Tmem45a Rps8-ps17 Pcp4 Fezf2 Zfp69 Fam3b Cycs-ps9 Hmx2 Castor2 Igsf3 D3ZTK5_RAT Rapgefl1 Gpr135 Tor4a Nrgn Cxcl3 Vill
Fgfr3 Gjd2 Kcnf1 Cldn22 Cntn5 Hr RT1-T24-1 Gfy Nol8-2 Bhlhe23 Ccn5 Ppp1r17 Or5au1 Btn1a1 Gucy2c Tldc2 Trim72 Itgad Tjp3 Kcnj4 Gmnc Bahcc1 Slc26a10 Smad6 Ntm
Zfp804b Alox15 Plk3 Fmo1 Clspn Ren Rfx6 Adora2a Sspn Mpo Foxg1 LOC103693627 Chrnb2 Ccdc125 Pou5f1 Wfdc8 Phf21b Cga Ctu1 Slc4a11 Tceal5 Cysrt1 M0R566_RAT Pdxkl1 Hspb3
M0R660_RAT Hand1 Nectin1 Dok3 Rps4x C1h11orf16 Pex5 Pgap4 Cd200r1l Ccdc78 Rrad M0R6E7_RAT Cdh3 Slc10a4 Slc25a29 Apobr Kcnj15 Peli3 Snai3 Tram2 Trim62 D3ZG03_RAT Trpv4 Sox10 Lrrc4
Tph1 Klhl31 Foxo6 M0R3X7_RAT Rgs9 Plekhd1 Mmp15 C9h6orf141 Pou6f1 Upp1 Gfra4 Myh7 Pgm5 Tha1 Paqr4 Hspa1a Oas1a Pitpnm3 Tmem125-2 Ccrl2 Mafa Foxf1 Socs3 C5ar1 Pla2g2a
RT1-N3 Cldn7 D4A7Z2_RAT Rbp2 Linc00176 Defb25 Impa2 Eva1c Ly6cl1 Ablim3 Entpd3 Mthfd2l Tpsb2 Ifit1 Mrap2 Cnksr2 Ccm2l Klf7 Cadm3 Kcnmb1 Hrh1 Neu2 Phkg1 Fgr Pde6h
C1rl Syt6 Arhgap22 Synpo2 Dusp14 Evc Angptl8 Syk Wscd1 Caskin2 Stk32c Rab27b Sapcd1 Kcnh6 Ajm1 Npb Nkx1-1 Moxd1 Gabra2 Abcc10 Pck2 Aqp12a Or10d4b Phlda1 Arhgap40
Nxpe5l3 Rflnb Tbx1 Adamts7 Cnrip1 Lgi2 Slc15a3 Krt28 Gimap7 Hlf Slc29a4 Larp6 Ca5b Rasgrp2 Tle2 Cplx2 Scimp Tmem266 Ssc5d Fetub Susd4 Cth Wwc1 Myh8 Stap1
Fgf1 Wnt11 Eda Neurl1b Cryaa Neurod1 Clcnkb Egfl6 Htr5a Igfbpl1 Gdap1l1 F8WFL6_RAT Grid2ip Fgf3 Plagl1 Dcbld1 Ushbp1 Il22ra2 St6galnac4 Dab1 Cyp2b1 Tubb6 Slc16a13 Sytl1 Tet3
Ccdc120 Lax1 Ctxn2 Tfap2c Pxdc1 Rhoxf5 Dmp1 Zyg11a Tspear Man1c1 Rtn4r Prpmp5 Gabrb1 Stat5a Entrep3 Il17rc Thbs2 A0A096MJJ0_RAT Slc7a15 Try10 Mat1a Sema6b Thrb Zap70 Arhgef5
Spetex2l1 Shisa2 Nmnat2 Prf1 Cdt1 Zfp879 D3ZUD1_RAT Coro2b Snhg11 Vcf2 Cacna2d2 Hbq1b Calhm3 Gjb2 Fer1l6 Grem2 Apc2 Pglyrp1 Bsn Slc1a6 Ssc4d Maneal Gask1a Atp1a3 Hey1
Megf6 M0R3N3_RAT Dagla S100a3 Rabif E2f3 Phf24 Slc5a1 Fam110d Or11j4 Ip6k3 Dusp2 Trbv16 D3ZN79_RAT Epha8 Nfasc Rpl23al1 Maml2 Glod5 Chrm4 Lrg1 Neurog1 D3Z908_RAT Or8s2 Rgs7
Pramef12 Abca4 Wdr86 Bmp5 Bach2 Tcf15 ENSRNOP00000057378 Erbb3 D3ZVQ8_RAT Prss3 Krt5 Erich5 Clec2l Mzb1 S1pr4 Tmem41a Cd300lf Batf2 Cdh1 Chrdl1 Slc12a8 Dpep2 Cacng4 Sstr3 Tmc1
Ntng2 Nat8l Sgtb D4ABY7_RAT Sgk2 Cyp4v3 Cish F1LTW8_RAT Acvr2b Vcan Slc4a1 Wnk2 Adra2a Chst14 Cntnap4 Mrgprf Ciita Tmem167b-ps1 Cyp7b1 Lct Fzd1 Or1j14 Nmb Arpin Gfra3
Gpr3 Ptger3 Myc M0RC23_RAT Lhx9 A0A096MKG0_RAT Pla2g5 Mid1 Foxn4 Bfsp1 Xcr1 Chgb Slc6a18 Kcnab3 Plekha4 Fgfbp3 Wfdc9 Asb10 Kctd21 Gjb6 Tbkbp1 Blk Hoxb3 M0R4Y7_RAT Bend3
Rspo4 Wdr77 Cdhr1 Rab25 Pla2g4a D4A172_RAT Tbx2 Agtr1a Fos Nanos1 Syne4-2 Pik3r5 Haao Slc44a4 Fsd2 Lurap1 Synpo2l Myh7b Hvcn1 Rab40b Shox2 D4A771_RAT Fosb Kiss1 Fam181b
Itih1 Sox17 Slc12a5 Pcdh7 Slc22a20 Spint1 Mturn Ebf4 Snip1 Hsf4 Eef1a2 Abi3 Hebp1 Oasl Kirrel2 Fgfr2 Gch1 Rasgrf1 Elavl4 Mylk3 Kiaa0040 C2cd4d Nr4a3 Slc22a23 Tmem119
Plch2 Ebf2 Dclk3 Sectm1b Tbx19 Endog Degs1l2 Kazald1 Pm20d1 Mamstr Prss12 Tfr2 Ddo Sowahd Gpr132 Rpl29l1 Tll2 She D3ZNR1_RAT Tmem132e Ccr4 Padi3 Hnf1a Gja5 Hcn2
Krt72 Cacna1b Elavl3 Hbegf Abtb3 Zglp1 Scg3 Slc22a18 D3ZJD4_RAT Matk Tas2r103 Gsx2 Smagp Shank2 Tcf7l1 Amz1 Lrfn3 Slc2a5 Runx1 Sema3f Zfyve28 Faap20 Add2 Amigo2 Depp1
Ccn6 Prdm16 Ccl4 Hoxb6 Acoxl Uqcc1-ps1 D3ZMU9_RAT Utf1 Guca2a M0R9I5_RAT Clpsl2 Thy1 Duoxa2 Otof Tmem63a Mark1 Psors1c2 Mal Gckr Plcxd2 Lgals7 Efna1 Pak6 Agr2 Duox2
D3ZL91_RAT Pld5 Vax1 Rn50_13_0899.1 Mrpl41l1 Scarf2 Ascl2 Synpo Mfsd14a Slc44a3 Rab15 Hes2 Dlk2 Frmd5 Adgra2 Shank1 D4A1Z2_RAT Tmem120b Rpl36al1 Mpp7 Nat2 Gsc2 B3gat2 Hoxb5 Prlh
D4AEJ0_RAT Ankrd34a Galnt16 Jph2 M0RDI3_RAT Gchfr P4htm Anxa9 Sdcbp2 Slc16a11 Myh14 Polm Gabra5 Neurl2 Gng8 Foxh1 Anpep Tbxa2r Uroc1 Plekhg6 Lcn12 Slc2a13 Grifin Map3k19 Mug1
Cd300lg Vps37d Tent5a Ppp1r13l Icam5 Rn50_13_0801.2 L3hypdh Samd12 Sprr2f Jakmip2 Nudt17 Nostrin Oacyl Plin1 Alk Mrm2 Pde2a Rims3 Zfp970l Pole3-ps3 Cbfa2t3 Ccn1 Ca7 Nptxr Nfatc4
S100a5 Mitf Shisa6 Drd2 Lypd3 Was Sh2d6 Csf3r Cdh18 Nrg1 Inf2 Il1rl1 Mboat1 Atp6v0a4 Rplp2l3 S1pr2 Gpc6 Fst Cd44 Gria1 Gfap Mast1 Cpne4 Edn1 D3ZT78_RAT
Fam20c Caln1 Pik3c2b Ubash3a Mpp3 Gimap5 Ripk3 Amdhd1 Ube2ql1 D4A1N1_RAT Col5a3 LOC297756 Mymx Slc35d1 Col13a1 Slc22a3 Tshb Cdh16 Rhoxf9l1 Nrap Lrrc55 Nuggc Syde2 Crybg1 Mypop
Ccdc102a Pomgnt2 Naprt Tmem200b Marchf4 F1M1E8_RAT Rinl Fhip1a D4A7W3_RAT Pyy Trim9 Zfp467 Sct Ly6g5b Myog Fbxo5 C9h6orf132 Ankrd23 Sel1l3 Cbln1 Nrcam Prokr2 Pgc Sult4a1 M0R8M1_RAT
Fam163a Serpina3j Ntrk1 Chrna9 Tril Negr1 Cckar Asic3 Pabpc4-ps1 Meis2 Tmem252 Macir Kctd11 Ccnjl Hs6st2 C1ql2 Celf4 Chrd Adamtsl5 Nr1i2 Pcdhb16 Stard8 Grin1 Crip3 Kcnt2
Foxd1 Hmga2 Kcnc3 Camk2a Rhoxf12 Ppp1r3g Serhl2 Ngef Zc3hav1l Hoxd10 Slc2a7 Muc20 Tmem198 F12 Slc10a6 Bcat1 Snx20 Zfp483 Pde6a Crtac1 Krt12 Adgrg2 Ephb2 Barx2 Nkx6-2
Ptafr Zbtb8a Prl3c1 Serinc2 M0R5T8_RAT Rln3 Cbs Batf3 Zfp764l1 Diras1 Ifitm10 Gramd4 Mfng Cd3e Sgcd Veph1 Mchr1 Sslp1l1 Ptcra Lrrc75b Twist1 Prtn3 Col9a1 Pycr1 Fcrl1
Casz1 Hrc Zfp658 Ibsp Rit2 Slc6a14 Zfp503 Snorc F1M990_RAT Nyap1 Bend7 Tmem102 Clip2 Il5ra Krt42 LOC100362384 D3ZW57_RAT Lingo1 Rbfox3 Galnt17 Il17b Chst8 LOC103694745 Emp2 Tlk1
Cst6 Tmc8 M0R523_RAT Spsb4 Hamp Xlr5c Zfp84 Itk Ofcc1 Acp7 D3ZS22_RAT Olfm1 Prr36 Npsr1 Grik2 Rnf43 Kcnk2 Camp Nppc Zfp579 Dll4 Fbln2 Gpr33-ps1 Wfikkn2 Faim
F1M7Z4_RAT Slc6a11 C2cd4c LOC102554637 Tnfrsf9 Lypd10 Arhgef4 Tmem51 C1ql3 Hgd Klf1 Sec14l3 P2rx6 Serpina9 Rpl38-ps9 Ston2 Isx Entrep2 Tox3 Nkd2 F1LYM5_RAT Pax6 A0A096MJR3_RAT Htr3a Ces2j
Grm1 Prickle2 Cd28 Agrp Rp1l1 Csf2rb Ggt1 Flrt2 Artn Plg Pced1bl1 Or11g26b Tcl1a Calhm1 Dnd1 Prdm9 Setbp1 F1M4I8_RAT Mn1 Lgals2 Vom2r37 Trim71 Vrtn Uba7 Chst2
Defb47 Rhbdl1 Gdpd5 Mpped2 Tmc3 Pex19 Rprml Hs3st6 Grhl3 Havcr1l2 Vegfd Emilin3 Rps29-ps15 Nlgn3 LOC100911902 B3galt4 Dlgap2 Loxhd1 Shfl Hdc Rprm rCG_34378 Defb21 Ctcfl1 Rps8l1
Grin2c Amotl1 Lpo Gpr83 Slc28a3 Higd1c Spon2 Gng13 Ppfia3 Lrrc3 Defal1 Gli3 Treml1 Cux2 Cbx2 M0RA02_RAT Chac1 D3ZJY5_RAT Zfp494 Rxrg Rasa4 Fas Scd4 Mettl27 Ldlrad2
Prl7b1 Reln Llgl2 D4A9Q3_RAT Cd19 F1LSY9_RAT Tmem132d Pgcka1 Foxi3 Rarg Opalin Cgref1 Nav2 Snca Arid5a Antxr1 Wfdc6b Hapstr2 Relt Cpxm2 Or1ad1 Spag11b Hmx3 Hs3st3a1 Rho
Gdf5 Cyp8b1 Slco6d1 Colgalt2 Onecut1 Esrrb Pcgf6l1 Fmo5 Bcl11b Fam20a Gzmm Srl Trav12-3 D3ZZK1_RAT Alpi Spry4 Hbe2 Pcdh20 Plpp2 Sgsh Gjc2 Trib1 Zc3h12a Nap1l3 Ffar2
Zfp618 Padi4 A0A0H2UHJ3_RAT Rn50_10_0699.2 Arc Tulp1 Gfra2 Dusp23 Fcgbp Mos Tcaf1 Trim29 Slc16a2 Tmprss6 Mylk2 Serpine2 Zfp112 Panx1 Btg2 Figla Aldh3a1 Evc2 LOC103689973 Pla2g2f D4A6B9_RAT
Sema4f Irgq Mycl Snrpd2l Nepn Gtf2ird1 Ngb M0RCS3_RAT Mtss2 Ptgs1 RT1-CE3 Ankrd29-2 Kynu Togaram2 Hs3st1 Rpl10al3 Cd2 Cfb Krt75 Asxl3 Wnt3a Crybb1 Cacna1s Dkk2 C1qtnf12
Ffar4 M0R8D1_RAT Mrgprd Ctf1 Cd180 M0RCY2_RAT Cemip Bhmt2 D3ZHU9_RAT Sdhaf1 Ctse Ntsr1 Cdh11 Gsc Hif3a Npas4 Plppr3 F1M6G9_RAT Aldh3b3 Mybpc3 Fut4 Fam167b Fcmr Vegfc Tnfrsf12a
Ina Atp6v1b1 Lpcat2 Kcnn1 Or6d12b Creb5 Clec2d2 Gdpd3 Samd7 Sox18 Map3k6 Prss41 Chst3 Arl11 Nrxn2 Plk5 Mef2b Kremen2 Shisal2a Hapln4 Aplnr Cd247 Dmrt3 Egln3 Gdnf
Iqsec3 Vipr1 C4a Lrrc3b Mospd1 Znf431l4 Yif1b Ncf4 Klhdc8a Tmem182 Krt80 Ikzf1 Cyp2d4 Krt7 Defb43 D3ZVH2_RAT Kcnj11 Plce1 Iglon5 Snx24 Cox11 Cyp2j4 Prdm11 Foxp3 Sash3
Ptgs2 Grb7 Nrg2 Gh1 A0A0G2K565_RAT Fibin Ppp2r5b Cilp2 Jph3 Etv4 F1LYJ1_RAT Tgfb2 Cd33 Rell1 Adgrb2 Ksr2 Abcc8 Sypl2 Asah2 F1M0K6_RAT D3ZFU0_RAT Ctrb1 Rpl23a-ps20 Klk13 S1pr3
Armcx6 Nfe2 Lhx3 Tbc1d30 Fzd9 Map3k9 D3ZUF0_RAT Tceal3 Serpinb5 Unc5d Smim35 Il23a Kank4 Grm5 Nefh Apbb1ip Igsf21 Vstm2b Kcnn4 Sv2a C1qtnf9 Il2ra Syt17 Raet1ll1 RT1-Db2
Rhbdf1 Snu13-ps5 Hivep3 Mansc1 Cd36l1 Ptpn14 Sema3g 4930438A08Rikl Rbfox1 Unc5b Cyp46a1 Myocd Selplg D3ZL47_RAT Pitx3 Tgm3 Oprpn Ccdc89 Satb2 Tmem74b Il16 Insyn1 Tmc2 Magee2 Vgf
G2 Vsig10l Stac2 Mup5 Egr1 Atf3 Nrsn1 Col9a3 Ffar3 Carmil3 Shf Tshz3 Ndufa3-ps3 Tma7b Rpl19l1 Nhlrc1 Palm3 Asic4 D3ZEI0_RAT Hspb2 Trpc3 Vit Ptx3 Rab3b Rassf4
Dctd Htr3b Procr Dmbx1 Btnl3 Rps19l1 M1ap Flt4 Emid1 Tmem130 Mcf2l Fxyd3 F1LME6_RAT Mmab Gata3 Itgb7 Sfxn5 Dusp26 Slc15a5 Aifm3 Th Gypc Zfp64 Aqp3 Mogat2
Rccd1 C3ar1 Rab26 Igsf7 Lrrc20 Dgcr2 Farp1 Cyp4f6 Arl10 Agmat Tnfsf13b Exoc1l Pdgfrl Gli2 Sfn Gle1l1 Mslnl Necab2 Socs1 Awat2 Sh2b2 Frmpd2 Sema4g Rps11l1 Btn3a2
Arhgap30 Ptprn2 Syn1 Cadm4 Cebpa Tnfrsf11a Lgals5 Tert Lynx1 Fbxo40 Mllt3 Styxl2 Rab19 F1M6G3_RAT Dmrta2 Gli1 Rgs8 Cass4 Dach2 Rn50_X_0713.4 Lingo4 Abcc6 Traf5 Gpr155 Ccdc149
Usp43 Brsk2 Pax3 Sowahb Epha2 Il1rl2 Zbtb8b Cyp4f18 Tbx10 Cacna2d4 LOC100909797 Cnga1 Adra1a Gpsm3 Zfp455 Rims4 LOC103690794 Zbtb12 Syt7 Frem1 Otoa Fam171a2 Cd177 Slc13a2 Hhatl
Mmp1b Slc19a1 Zfp583 Mpl Clec14a Hlx Thsd1 Arhgap28 Asmt Capn8 Pcdhb19 Tm6sf2 Angptl6 St8sia5 D3ZK34_RAT Clrn2 Neil1 Rhbdf2 Slc6a4 Blnk Cspg4 D3ZDE9_RAT Trem2 M0R866_RAT RGD1559600
Mas1l Slc25a23 D3ZZC7_RAT Ahsp F1LUU5_RAT Spi1 Stc2 Itga3 Tbx21 Ifgga2l2 Arhgap8 D3ZM33_RAT Fbxl17l1 Ell3 Pde6c Hic1 Tbxt Hoxc5 C13h1orf116 Tbx5 Fgf18 Epha1 Ikzf2 Lhx1 Pde1b
Gng7 Tmie Astl Insc Gimap6 F1M825_RAT Slc38a5 Lyc2 Sln Apoc2 Zfhx2 Grk1 Ly6h Ca6 Fxyd7 Gprc5c M0R8G3_RAT Trim6 Gal3st1 Hoxc4 Mepe M0R6L9_RAT Higd1b Tmed11 Myrf
Epor Cldn23 D3ZM68_RAT Tm4sf5 Lamc2 Hsd17b14 Arhgef38 Npm2 Pilra Cntn2

Genes annotated directly: confidence 1, MIT (96):
- A0A0G2KB28_RAT
- Acd (ACD, shelterin complex subunit and telomerase recruitment factor)
- Amh (anti-Mullerian hormone)
- Ankrd45 (ankyrin repeat domain 45)
- Auts2 (activator of transcription and developmental regulator AUTS2)
- Begain (brain-enriched guanylate kinase-associated)
- Bricd5 (BRICHOS domain containing 5)
- Calb2 (calbindin 2)
- Ccdc107 (coiled-coil domain containing 107)
- Cd79a (CD79a molecule)
- Chchd4-ps1 (coiled-coil-helix-coiled-coil-helix domain containing 4, pseudogene 1)
- Chst12 (carbohydrate sulfotransferase 12)
- Ckap4 (cytoskeleton-associated protein 4)
- Cldn5 (claudin 5)
- Cpne5 (copine 5)
- Creb3l1 (cAMP responsive element binding protein 3-like 1)
- Cwh43 (cell wall biogenesis 43 C-terminal homolog)
- D3ZHP8_RAT
- D3ZTT9_RAT
- D3ZU87_RAT
- D3ZZ95_RAT
- D4A1Q0_RAT
- D4A269_RAT
- D4AD70_RAT
- Diablol1 (diablo, IAP-binding mitochondrial protein like 1)
- Diras3 (DIRAS family GTPase 3)
- Dlk1 (delta like non-canonical Notch ligand 1)
- E9PU78_RAT
- Elobl7 (elongin B like 7)
- ENSRNOP00000041638
- ENSRNOP00000048883
- Epop (elongin BC and polycomb repressive complex 2 associated protein)
- Ezhip (EZH inhibitory protein)
- F1M6C2_RAT
- F1M6L8_RAT
- Fhl3 (four and a half LIM domains 3)
- Glmp (glycosylated lysosomal membrane protein)
- Gng5-ps3 (G protein subunit gamma 5, pseudogene 3)
- Guca2b (guanylate cyclase activator 2B)
- Hba-a1 (hemoglobin alpha, adult chain 1)
- Hepacam (hepatic and glial cell adhesion molecule)
- Hist2h2aa2 (histone cluster 2 H2A family member A2)
- Hmgn5b (high mobility group nucleosome binding domain 5B)
- Hsp90aa1-ps17 (heat shock protein 90 alpha family class A member 1, pseudogene 17)
- Hspb7 (heat shock protein family B (small) member 7)
- Hyi (hydroxypyruvate isomerase)
- Igf2 (insulin-like growth factor 2)
- Inka1 (inka box actin regulator 1)
- Kif26a (kinesin family member 26A)
- Klf2 (KLF transcription factor 2)
- Krtap20-1 (keratin associated protein 20-1)
- LOC100359916 (heterogeneous nuclear ribonucleoprotein K-like)
- LOC100365839 (40S ribosomal protein S3a-like)
- Ltbp3 (latent transforming growth factor beta binding protein 3)
- Ly6i (lymphocyte antigen 6 complex, locus I)
- Mt2-ps1 (metallothionein 2, pseudogene 1)
- Ndufb4l4 (NADH:ubiquinone oxidoreductase subunit B4 like 4)
- Nfil3 (nuclear factor, interleukin 3 regulated)
- Nr4a1 (nuclear receptor subfamily 4, group A, member 1)
- P4ha3 (prolyl 4-hydroxylase subunit alpha 3)
- Paxx (PAXX, non-homologous end joining factor)
- Pcgf2 (polycomb group ring finger 2)
- Pdgfa (platelet derived growth factor subunit A)
- Pianp (PILR alpha associated neural protein)
- Preb (prolactin regulatory element binding)
- Proser1 (proline and serine rich 1)
- Prrt1 (proline-rich transmembrane protein 1)
- Ptmal5 (prothymosin alpha like 5)
- Ramp2 (receptor activity modifying protein 2)
- Rell2 (RELT-like 2)
- Rnase4 (ribonuclease A family member 4)
- Rnf11 (ring finger protein 11)
- Rnf208 (ring finger protein 208)
- Rpl36l2 (ribosomal protein L36 like 2)
- Rps17l3 (ribosomal protein S17 like 3)
- Rps19l4 (ribosomal protein S19 like 4)
- RT1-CE1 (RT1 class I, locus1)
- RT1-N2 (RT1 class Ib, locus N2)
- Sap18-ps1 (Sin3A associated protein 18, pseudogene 1)
- Slc33a2 (solute carrier family 33 member 2)
- Snai1 (snail family transcriptional repressor 1)
- Snrpgl1 (small nuclear ribonucleoprotein polypeptide G like 1)
- Spns3 (SPNS lysolipid transporter 3, sphingosine-1-phosphate)
- Stap2 (signal transducing adaptor family member 2)
- Tgfb1 (transforming growth factor, beta 1)
- Tgfb1i1 (transforming growth factor beta 1 induced transcript 1)
- Tmcc2 (transmembrane and coiled-coil domain family 2)
- Tmem158 (transmembrane protein 158)
- Tmem221 (transmembrane protein 221)
- Tox2 (TOX high mobility group box family member 2)
- Tubb4a (tubulin, beta 4A class IVa)
- Tubg2 (tubulin, gamma 2)
- Vps25 (vacuolar protein sorting 25 homolog)
- Wnk4 (WNK lysine deficient protein kinase 4)
- Zfp575 (zinc finger protein 575)
- Zfp703 (zinc finger protein 703)

Genes annotated directly: confidence 1, BodyMap; MIT (4817):
1700001K19Rikl, 2510039O18Rikl, 4921524L21Rikl1, 4930474N05Rikl, 4930519F16Rikl, 4930519G04Rikl, 4933400A11Rik, 4933416E14Rikl, 4933427D14Rikl, 6030498E09Rikl, 6430548M08Rikl, A0A0G2K5H6_RAT, Aacs, Aadac, Aadat, Aagab, Aak1, Aar2, Aars2, Aarsd1, Aatf, Abat, Abca1, Abca12, Abcb7,
Abcb8, Abcb9, Abcc4, Abcc5, Abcd3, Abcg1, Abcg2, Abhd11, Abhd17c, Abhd18, Abhd3, Abhd6, Abi1, Abitram, Abl2, Abo, Abraxas1, Abt1, Abtb1, Abtb2, Acaa1a, Acacb, Acad11, Acad8, Acad9,
Acadl, Acadm, Acads, Acadvl, Acap3, Acat1, Acat2, Acbd3, Acbd5, Acer3, Ackr3, Acly, Aco1, Acot13, Acot8, Acox1, Acox3, Acp2, Acp6, Acsf3, Acsl4, Acsl6, Acss1, Acta1, Actg2,
Actl10, Actn4, Actr1b, Actr5, Acvr1b, Acvr2a, Ada, Adad2, Adam9, Adamts10, Adar, Adarb1, Adck1, Adck2, Adck5, Adcyap1, Add1, Adgre1, Adgrg1, Adgrl1, Adgrl3, Adh4, Adipoq, Adnp, Adora1,
Adprh, Adprm, Adprs, Adsl, Aebp2, Aen, Aff4, Afg3l1, Afg3l2, Aga, Agfg2, Aggf1, Agk, Agmo, Ago2, Agpat4, Agpat5, Agtrap, Ahcy, Ahcyl1, Ahcyl2, Ahdc1, Ahsa1, Aif1l, Aifm1,
Aig1, Aimp2, Aip, Ajuba, Ak1, Ak2, Akap14, Akap17a, Akap7, Akap8, Akna, Aknad1, Akr1b15, Akr1c19, Akr7a2, Akr7a3, Akt1, Akt1s1, Alad, Alas2, Aldh16a1, Aldh1l1, Aldh3b1, Aldh6a1, Aldh7a1,
Aldh9a1, Aldoc, Alg11, Alg13, Alg14, Alg2, Alg3, Alg8, Alg9, Alkbh1, Alkbh2, Alkbh4, Alkbh5, Alkbh7, Alpk3, Als2, Amacr, Ambra1, Amdhd2, Amhr2, Ammecr1l, Amotl2, Anapc1, Anapc10, Anapc11,
Anapc4, Anapc7, Angel2, Angptl4, Ankfn1, Ankfy1, Ankh, Ankhd1, Ankib1, Ankmy2, Ankrd10, Ankrd11, Ankrd12, Ankrd17, Ankrd35, Ankrd37, Ankrd39, Ankrd46, Ankrd50, Ankrd55, Anks1a, Anks3, Anln, Ano1, Ano10,
Ano6, Ano9, Anp32b, Anp32e, Antkmt, Anxa11, Anxa4, Anxa6, Anxa7, Aopep, Ap1ar, Ap1b1, Ap1s1, Ap1s2, Ap3m1, Ap3m2, Ap3s2, Ap4b1, Ap4m1, Ap4s1, Ap5m1, Apba1, Apba2, Apbb1, Apbb2,
Apbb3, Apeh, Aph1a, Aph1b, Apln, Apmap, Apobec3, Apod, Apoo, Appl1, Appl2, Aprt, Aqr, Araf, Arf2, Arfgef2, Arfip1, Arfip2, Arfrp1, Arhgap1, Arhgap11a, Arhgap12, Arhgap17, Arhgap18, Arhgap19,
Arhgap21, Arhgap32, Arhgap33, Arhgap39, Arhgap44, Arhgdib, Arhgef10, Arhgef10l, Arhgef11, Arhgef12, Arhgef15, Arhgef18, Arhgef25, Arhgef26, Arhgef28, Arhgef3, Arhgef33, Arhgef39, Arhgef7, Arid1a, Arid1b, Arid3a, Arid3b, Arid4a, Ark2n,
Arl13b, Arl14ep, Arl14epl, Arl15, Arl16, Arl4d, Arl5b, Arl6ip4, Arl6ip5, Arl8a, Arln, Armc1, Armc10, Armc2, Armc5, Armc6, Armc8, Armcx2, Armcx3, Armh4, Arnt, Arpc1b, Arpc4, Arpc5, Arrdc1,
Arrdc2, Arsb, Arsl, Art1, Art5, Arv1, Arxes2, As3mt, Asap3, Asb12, Asb15, Asb18, Asb5, Asb6, Asb7, Asf1a, Ash1l, Asmtl, Aspa, Asph, Aspm, Aste1, Asxl2, Atad2, Atad3a,
Atat1, Ate1, Atf5, Atf6, Atf6b, Atf7, Atf7ip, Atf7ip2, Atg101, Atg12, Atg13, Atg16l1, Atg2b, Atg3, Atg4b, Atg4c, Atg4d, Atg5, Atg7, Atg9b, Atic, Atl1, Atl2, Atm, Atmin-ps2,
Atp11a, Atp13a1, Atp13a2, Atp1a2, Atp1b1, Atp23, Atp2a2, Atp2b1, Atp2b4, Atp6ap2, Atp6v0a1, Atp6v0e1, Atp6v0e2, Atp6v1a, Atp6v1b2, Atp6v1c2, Atp7b, Atp8a1, Atp8b2, Atp8b4, Atp8b5, Atpaf1, Atpsckmt, Atrn, Atrnl1,
Atxn1l, Atxn2, Atxn7, Atxn7l3, Auh, Aunip, Aurkb, Avl9, Avpi1, Axl, B3galt5, B3gat3, B3gnt2, B3gnt5, B4galnt1, B4galt2, B4galt5, B4galt7, B9d2, Babam1, Babam2, Bace2, Bad, Bag2, Bag4,
Bahd1, Bak1, Bambi, Banf1, Banp, Bard1, Baz1b, Bbln, Bbs12, Bbs7, Bcam, Bcar1, Bcar3, Bcas1, Bcat2, Bccip, Bckdhb, Bckdk, Bcl10, Bcl11a, Bcl2l13, Bcl2l2, Bcl7b, Bcs1l, Bdh1,
Becn2, Bend5, Bet1, Bet1l, Bex3, Bfar, Bfsp2, Bicd2, Bicral, Birc5, Bkgd, Blcap, Bles03, Blm, Blmh, Bloc1s2, Bloc1s5, Bloc1s6, Bltp2, Bltp3a, Blvrb, Bmp1, Bms1, Bnip3, Bnip3l,
Bod1l1, Bok, Bola1, Bola3, Bop1, Bora, Borcs5, Borcs6, Borcs7, Bpnt1, Bptf, Braf, Brat1, Brca1, Brd10, Brd2, Brd7, Brd9, Brf2, Brinp2, Brix1, Brpf1, Brpf3, Brsk1, Brwd1,
Btbd6, Btd, Btg4, Btnl10, Bub1b, Bub3, Bud13, Bud23, Bzw2, C10h17orf100, C10h17orf78, C12h12orf43, C12h12orf76, C13h1orf53, C13h1orf74, C13h2orf76, C14h1orf146, C14h5orf52, C14h7orf57, C15h14orf119, C17h5orf24, C17h7orf25, C18h5orf63, C19h16orf86, C19h19orf67,
C19h1orf198, C1d, C1galt1, C1h10orf88, C1h19orf81, C1h2orf78, C1h2orf78l1, C1h6orf120, C1h9orf85, C1qa, C1qbp, C1qc, C1qtnf4, C1s, C2cd2, C2cd2l, C2cd3, C2cd4b, C2h1orf52, C2h4orf33, C2h5orf22, C2h5orf34, C3h9orf78, C4b, C4bpb,
C4h2orf68, C5h1orf50, C5h1orf87, C7h19orf25, C7h8orf33, C7h8orf82, Ca12, Cabin1, Cabp4, Cacfd1, Cacna1h, Cacna2d1, Cactin, Cadm2, Cald1, Calml3, Calu, Camk2n2, Camkmt, Camsap2, Cant1, Capg, Capn10, Capn2, Capn7,
Caprin2, Caps2, Carf, Carm1, Carnmt1, Cars1, Cars2, Casc3, Caskin1, Casp1, Casp2, Casp9, Cat, Catip, Cavin1, Cavin3, Cbfa2t2, Cbfb, Cblb, Cbll1, Cbr4, Cbx1, Cbx3, Cbx4, Cby3,
Cc2d1a, Ccar1, Ccar2, Ccdc112, Ccdc12, Ccdc127, Ccdc134, Ccdc138, Ccdc14, Ccdc160, Ccdc162, Ccdc166, Ccdc17, Ccdc174, Ccdc18, Ccdc184, Ccdc25, Ccdc32, Ccdc33, Ccdc34, Ccdc43, Ccdc47, Ccdc50, Ccdc57, Ccdc66,
Ccdc71, Ccdc73, Ccdc80, Ccdc82, Ccdc86, Ccdc88b, Ccdc9, Ccdc90b, Ccdc93, Ccdc97, Ccl11, Ccl21, Ccl27, Ccn3, Ccnb1ip1, Ccnc, Ccnd3, Ccne1, Ccne2, Ccnf, Ccng1, Ccng2, Ccnh, Ccnq, Ccnt2,
Ccs, Cct6a, Cd2bp2, Cd302, Cd34, Cd36, Cd37, Cd47, Cd48, Cd7, Cd82, Cd9, Cd96, Cd99, Cdadc1, Cdan1, Cdc23, Cdc25a, Cdc25c, Cdc37, Cdc40, Cdc42bpa, Cdc42bpb, Cdc42ep2, Cdc45,
Cdc6, Cdc7, Cdc73, Cdca4, Cdca7, Cdh15, Cdh2, Cdh23, Cdipt, Cdk10, Cdk14, Cdk17, Cdk18, Cdk19, Cdk2, Cdk20, Cdk2ap2, Cdk5, Cdk5rap1, Cdk6, Cdk9, Cdkal1, Cdkl5, Cdkn1b, Cdkn2b

Term: testis
A typically paired male reproductive gland that produces sperm and that in most mammals is contained within the scrotum at sexual maturity.
Identifier: BTO:0001363
Parent terms: is a male reproductive gland; is a gonad; is a internal male genital organ
